Gene set: Cortical amygdalar area, posterior part
Species: Mus musculus (genes given as human orthologs)
Database: Harmonizome dataset Allen Brain Atlas Adult Mouse Brain Tissue Gene Expression Profiles
Set type: tissue
Association: gene-tissue associations by differential expression of gene across tissues
Measurement: gene expression by in situ hybridization

High expression (868):
SMOC1, SDC3, ERC2, TRH, RXRG, SLC2A3, SMPD4, SWI5, MACC1, PEA15, HRAS, POMK, PTBP3, MTFP1, SIX1, YIPF5, TRUB1, HINFP, PSMB5, OTULINL, CUL1, AP5M1, VLDLR, RNF130, POGLUT2,
CMTM4, CLSPN, PAK3, PPP2CA, CDH13, WDR13, INTS13, KCNC4, SSR3, NCAM2, TXNDC9, SF3A1, MARCKSL1, SERTM1, ILKAP, ACVR2A, SELE, XRCC6, PROZ, KCTD6, CPD, COL23A1, PLCZ1, OXTR, CIMAP2,
ANKS4B, CAMK2D, GRHL1, AK5, SAA1, HPS1, NEURL1, RAB11FIP3, ALKBH2, SSTR1, GRXCR2, ZBTB35, SLC25A22, MTCL3, SERP2, FEM1A, GPS2, FOXO1, EIF4G3, BCL2L2, TPM3, CCNY, PDCD4, FNDC3A, SORBS2,
TRIM24, CEP170B, ARMC10, TCEAL9, SELENOT, RAB27A, FNDC7, SLC25A43, PTPN1, FBH1, COPS8, FAM241B, PRKCZ, SPACA1, MEIG1, FYCO1, CRIM1, TNFSF4, KCTD4, NHSL1, CARM1, SLC16A14, RRP7A, HSD17B10, TRMT5,
SLC30A3, RNPEPL1, DPM1, EIF2B2, KLRG1, GPRC6A, CLDN19, YLPM1, AP3M2, DNAJB11, SEC63, DACH1, RAC1, CNOT1, GABRA3, TIA1, RASGEF1A, NOL11, CMPK1, USP42, CHCHD6, MYBBP1A, KCNF1, ANKRD10, SEPTIN6,
YAP1, ATP6AP1, PPP6R3, TRHR, CNBP, MED29, SLC4A10, CDK9, ERLEC1, CHMP2B, MATK, CENPN, UNC5D, PPOX, MDP1, SUGP2, LRRN2, FSCN1, GLCE, NKAIN2, AFG3L2, TRPC4AP, POFUT4, GINS3, NOP16,
MSH3, RPS6KB1, LYPD1, EIF3B, LHX2, ARMC7, ERGIC1, PSMA1, FZD3, PRKRIP1, RNF121, GJB2, DPY30, HBS1L, KRAS, VPS26B, CDRT4, FILIP1, TMEM68, RGL1, SLITRK5, GPRASP1, E2F4, ERF, C11orf58,
TRMT2A, ST14, ZDHHC6, CFAP20, SELENOK, ZBTB17, CENATAC, EPHA6, PFKFB4, SHMT1, RCC1L, BOP1, SMPDL3B, OGFOD1, DUSP26, CELF3, NFU1, RAPGEF4, VASH1, CCDC42, NELL2, MACIR, PXN, PJA2, DPM2,
AP2A2, UXS1, PGM2L1, TRIM25, NR2F1, ENTR1, DLG5, GPRIN1, NME8, GORASP1, RPS7, ABTB1, NUP43, ERLIN1, EIF4EBP2, PKHD1, AZIN1, CHST1, SHTN1, MRPS31, PPP1R7, MYH11, PLXND1, SLC35G6, ARGLU1,
FAM181B, MET, KYNU, THOC3, FNBP4, ANKZF1, WWP2, CHIC2, ABHD16B, RPRM, FHIP1A, NLE1, STX12, TBPL1, DBN1, OTOL1, CA8, TMLHE, GSPT2, XPO7, EMC3, DRP2, KNG1, ASIC2, HNRNPD,
PAQR3, TFPT, PTGER4, EIF3G, GOLM2, KDELR1, CPNE6, CRTC2, PKIG, LANCL2, MIP, ABCC6, PGBDF, SUPT5H, RBM26, C6orf141, HLCS, DDX25, CMBL, SLC44A3, LMO7, NVL, TSR3, TCP1, EML6,
SARAF, HNF1B, ELMO2, E2F2, KIF11, KRT1, ZXDC, B3GNT4, TSPAN13, SLC15A1, MOXD1, NT5DC2, IL27, CEP15, SGCE, MBD1, ABHD14B, CADPS2, MAPKAPK2, PBX2, PDK1, KCNV2, RTN4RL1, ATAD1, SLC44A4,
PRR12, TRAFD1, CDK7, YPEL1, PEX3, BRINP3, FANCE, INTS4, AUP1, GSDMA, CCDC59, CSRNP2, STN1, GNPAT, PCDH17, SYT13, SMAD3, NUCKS1, SHMT2, PHYHIP, CA4, TRAPPC6B, NMT2, DIO3, QSOX2,
MED30, COL4A1, LIMD2, SLC25A23, ZNF239, SPNS2, TM4SF4, HNRNPDL, FBXO6, VIL1, SLCO2B1, HINT2, PSAP, DPPA2, PPM1G, KIN, ABCA8, GATB, TRPC7, PLXNC1, TMEM9, MPP2, B4GALT3, EIF2S1, GTF2F2,
AP2S1, TMEM183A, GABRB1, PKIA, DCTPP1, CPT1C, SLC7A14, RFX3, RNF167, AGTR1, ZNF226, IFT122, RFC5, ANKS1B, EFNA1, ANGEL2, ERN2, MAPK8IP2, PRRC2B, LRRC57, CORO1A, SDCBP2, PAX9, ADCY9, ATP6V0A2,
BTG3, DNAJC10, PGBD1, SH3PXD2B, CABIN1, NUCB2, PPM1J, MYO5B, SCN3B, KBTBD7, WDR74, SHPK, USP24, GTF2F1, ARHGEF9, MACO1, KREMEN2, DERL1, NDN, CSTPP1, CRISP2, SLC25A35, SLC2A10, RNF214, UNC13B,
C11orf65, GMDS, LY6H, FGF13, USP16, RTN1, MAGEB5, POC1A, ADGRL2, GCC2, PRR3, TAS1R2, SPEM1, RAD54L, CCDC137, HTR3A, ACKR1, SBSN, TWSG1, DMBT1, CFAP119, SLC25A36, BCORL1, KRT23, ERCC3,
EGLN2, SLC17A4, GPR85, DHX30, SOX8, MARK3, ERCC1, IFT38, ARHGAP17, GRK3, MCOLN2, NXNL1, GMIP, FBXL6, PUS10, NECTIN1, DPCD, FBXO45, SIDT1, FCSK, KLK12, CRISPLD1, ULBP1, AHSG, CD2BP2,
CHL1, EDAR, MCEE, PXDN, CNOT9, ARSB, STIM1, SNX12, EIF3C, THRA, APLN, SIN3B, TCF23, PRPF19, NAA40, PDC, RALGPS2, DHRS11, HSF1, LMAN2L, COL7A1, TCEAL5, NCOA2, CLIP1, ITGB8,
IL25, ZFAND3, GNG7, PTRH2, FUT2, UQCRC2, ACTL6B, TMEM218, METAP2, CLDN10, ANKLE2, RCC1, RBM10, EIF4G1, STARD7, TMEM263, RNF25, TTC4, ACTR2, CDH4, MAEL, FOXJ3, EIPR1, TOX3, CCNB3,
CYP3A5, NADK, CIAO3, PRKAG2, NAA16, RAP2A, ARHGEF5, L2HGDH, CYP8B1, XDH, RNF10, ZFP57, BMPR2, PHF23, RSPO3, GDF9, PLEKHF2, PADI6, FAM162A, PDZRN4, CLEC11A, EEFSEC, RPL31, SDHB, TMEM38A,
PDSS1, LIPK, MELK, FBXO16, HMG20A, C2CD5, CPNE2, HNRNPUL2, NEGR1, FTCD, NANP, HAUS8, DENND1A, MPHOSPH6, STYK1, HNRNPK, SPMIP10, MVP, P2RY12, ARF4, POLR2K, PRKD2, TSPOAP1, PRKAR1A, GLT8D2,
OLIG2, ABHD16A, PLEK2, UNC5A, MSX2, FBXL16, MESP1, NEDD8, QTRT1, FBXO21, NDUFAF3, YIPF4, ESPNL, CER1, PCNX1, SOWAHA, ZWINT, N4BP2L1, RIN1, GTF2E1, C8orf58, HMOX2, PLPPR1, SERPINA6, BTBD9,
CRIPT, RGS14, RIOX2, MRPL27, ZNRF2, ACOT12, ROR1, MPDU1, RCOR1, RASAL1, KRI1, FIZ1, SLK, CROCC, WNT8A, SLCO4A1, SLC25A26, USH1C, SYT17, EMC4, DCTN2, CLK4, TRAF1, B4GALT6, DCUN1D3,
IKZF3, RREB1, B4GALNT3, ATP4A, AASDH, XKR8, STRC, PSPH, GMPR2, CNOT6L, CRY2, REXO2, LRRC42, RNF2, B3GALNT1, SDCCAG8, TSGA10IP, CBR4, MRPL52, LIME1, TBC1D10B, EDC4, CETN3, HENMT1, PROC,
ZFP37, ANGPT2, NIFK, CD247, CCDC169, DDX39A, C8orf34, EPB42, C19orf25, C12orf57, MAPK3, ATG10, PRPF8, LARP1, RHBDF2, KCTD16, PPP4R3B, BSN, ITPRID1, PLPPR4, ZNF627, SF3B3, CAPN9, PTPRK, SLC22A1,
MAT2A, PRR14, CDH7, GABBR1, TRPV1, USP10, CCDC181, RNF224, PGBD5, SHCBP1L, TPP1, BCL9L, UNCX, DKC1, FCHO2, INPP1, PIP5K1B, PDE6A, BAZ1B, CNOT3, SH2B1, WDR47, TPRG1, DBNL, TADA2A,
LUC7L3, STC1, ANKRD46, ICA1, NUB1, RIPOR3, DNAJC16, SNU13, PPP2R1A, NUDCD3, MPG, CHMP1A, ARHGDIA, SEPTIN5, CD2AP, FBRS, PPP1R2, SLC16A2, TRPC6, IRF4, AMIGO3, HPCAL4, WSB2, CPLX4, NABP2,
PLEKHA1, ATP1A1, PTX3, COPZ2, IL2RG, OSCP1, TRAM1, CDC14B, GALNT16, ZGPAT, FIBCD1, ADAM33, STX1A, PKM, BCCIP, ARSA, DRC1, RBKS, LSM12, GJB5, PLPPR5, PSMD10, TIPE3, H2BC10, VPS4A,
NEURL4, LENEP, ACTN4, DMWD, KCNG3, WNT1, AIRE, COLGALT1, WDR77, AP2M1, UCP2, RAB12, HMCES, TTC28, SLC36A3, FJX1, POLA2, CEP72, THRB, ZNF316, ZSWIM3, ADCY6, DDI2, ALDH18A1, PICALM,
TMOD2, IL18BP, ABCG2, CCL22, GAL3ST3, GTF2A2, UBE2A, RXRB, TERF1, CRTC1, NNMT, REEP6, TMEM39B, CRP, GDA, ZCCHC9, MDFIC, GET4, PSMD2, COMMD10, TIMM17B, PRPH2, NLGN2, CHIA, ATP5IF1,
LTK, TGM5, KIF15, TNRC6C, WIPF1, ATP2B4, KAT2A, TSPYL1, OR2T1, PUM3, AUTS2, PPP1R1B, BROX, ATAT1, ELK1, ADGRB3, MYH3, ZNF383, XPOT, AREL1, WDR43, CD28, PLA2G15, YBX1, EVI2B,
BEX1, CRB1, PRXL2C, CNOT8, ANKRD26, NARS2, MOAP1, CEP95, PITX3, PTH2R, CENPT, NLRP2, KIF23, IL24, SEC16A, AP3M1, POPDC1, ROGDI, TNPO3, COMMD3-BMI1, EIF5A, ZCCHC18, ALAS1, MAPRE1, ELK3,
SPINT1, FGD2, NKIRAS2, COX16, PER2, MED24, STK32C, SLC26A2, CHST15, NDUFV3, ASH1L, MCM3AP, CAMK2B, OR1N2, HEYL, DSC3, CACNB1, NACA, RBP3, GSTO2, FOXB1, EIF4ENIF1, NANS, PARD6B, ANAPC16,
CDHR1, HAND1, HSD17B4, DPY19L3, PDE9A, CCDC60, LARS1, SPATA2L, CDKN2C, RAB11FIP2, ARMH3, IFT172, MYO1H, TEX13A, ERO1A, CD5L, CLCA1, DES

Low expression (715):
SPAST, FPR2, UGT8, SNUPN, EDN1, CLDN22, DOCK11, SPAG16, G6PD, PCDHGB3, VCL, CLEC5A, SHC1, CHML, MSX1, SPESP1, RIIAD1, UQCR10, C9orf50, RAB44, SLC25A39, TPST2, RASA4, TMEM250, CD109,
LRRC10B, CCR4, CYP2F1, PPP1R14A, KCNH2, PCDHB11, CLDN11, PAQR5, CDR2L, TSC22D3, TMEM169, ADAMTSL3, PLEKHG3, H1-6, ICAM1, ZSCAN5B, GFER, SUCLG1, PRKCB, PHLPP1, CLUH, OPALIN, PSMB9, LRRC8C, NIF3L1,
MAP7D2, NFATC2, HCN2, SYT15, KIF13A, KCNJ10, CCM2, VWA8, GPX4, LGI3, PCGF2, TSPAN17, CADPS, INPP5A, TNNT1, MVB12A, WDCP, PAX4, ARHGEF10L, KLC4, ANXA5, GOLPH3, PPIE, DIP2B, RPRD1B,
COL11A2, ALPI, CCDC120, SLC12A2, SCN1A, C9orf72, SIRT2, ERGIC2, ABCA7, PHACTR4, TRIM66, DNAH12, PCDHB8, STK33, COX5A, CAPN5, NPC1, DOCK8, LOC100507656, ERBB3, SOD3, FNDC5, FAM170A, TOM1L2, EIF4A2,
MAP2K6, GRAMD2B, NDRG1, PLCB4, NALCN, NMRAL1, KIF5A, SETBP1, CLDN5, DSCC1, F11, HIVEP1, MYO1A, STIP1, GTPBP8, CNPPD1, CA2, ADSS1, FADS6, COPA, NUDT18, PSAT1, ARHGAP5, CPEB2, SLU7,
CPM, MRPS11, TCHP, CLIC4, NR1I2, CIB3, SOD1, TANGO6, NDUFAB1, MLPH, FMO3, ZAN, DNAJC11, OAT, STXBP3, RUFY2, DESI1, LPAR1, DDRGK1, RNF112, DSCAM, CSRP1, PPARD, ALDH2, ASPA,
MAG, NDUFA10, RPS6KB2, CHCHD10, TMEM41B, ESAM, POLA1, NFASC, IDH3B, NDUFB5, ST8SIA1, IDH3G, TUBA3E, FHOD3, WDR54, DCAF8, DNHD1, TTYH2, MOG, IWS1, KLHL9, RAD50, CTSV, PI4K2A, COX6A1,
PNN, PSMC6, CEBPG, GPX2, BPGM, SNX19, HERPUD1, CSF1, LPAR6, ERVFRD-1, CHODL, CDH20, MSI1, DENND5B, CARMIL1, HAS3, HIP1R, GXYLT1, PNPLA6, SBK3, SEPTIN4, FGF18, LYPLA1, FAF2, PHGDH,
HSP90B1, PLBD2, DDIT3, CD55, RASAL3, TNS1, HSPA4, C1QL4, EOGT, SLC26A5, RHOA, RGS5, PTRH1, SAMD10, CRBN, NR1H2, NDUFAF8, SORBS3, ENPP2, CNTN2, TCIRG1, HCN3, NIPAL4, FAM227A, PLEKHH1,
CHCHD3, LAMA3, DYRK1B, CCP110, COL1A2, GATM, NAPSA, PPTC7, VIM, SHCBP1, NDUFA12, LRIG3, ZNF385A, GPATCH11, CAVIN4, EDIL3, PCYOX1L, ATOSB, YES1, MBP, TTBK2, GBGT1, NSMAF, SLC38A2, FBXO22,
MKRN3, HJURP, SCRT1, NPHS1, PALS2, KLHDC8A, MOV10L1, SLC35E2B, KLK6, RBMS1, PROM1, PIEZO1, B3GALNT2, MAP1B, MOBP, ACTR1A, SPSB1, USP6NL, EPHB1, ITPK1, SIK3, GPANK1, QDPR, GSN, SGK1,
CRYAB, SYT3, ANTKMT, ARFGEF2, MAP7D1, RDH14, OSTF1, FSD1, ACSS2, PCDH10, TSPAN2, MIER1, CDC50A, DEPTOR, GEMIN6, LLPH, MCAM, FNBP1, CCR10, VWF, LHFPL6, LNPEP, CLASP2, DENND6A, DMAP1,
MAST2, KCNA2, RPS4Y1, PTCHD1, SYTL2, LDLRAD3, TLCD3B, TREML1, ZNF91, CHCHD7, CEP164, SF3B2, TRIM16, SERINC3, TAGLN3, UNC5B, NLRP3, DNAJC5B, VEGFB, FBXO3, DBX1, PKP3, NUS1, NAGS, NCCRP1,
SLC9B2, HIPK3, ZMYND19, ODAM, TAS2R10, GPR179, HPSE, KIAA0930, LIPF, LGMN, CLVS1, KRT31, BOK, KLF1, ZIC5, ZNF251, HIPK2, NDUFB8, ACADM, DRG1, SLC25A13, HADHB, SNX14, STAG2, ZDHHC9,
BMF, ANKRD34B, IL6ST, ARHGAP35, ALDOA, ACSL3, PAQR8, PDCD6IP, UROD, DDR1, HEMK1, NOD1, GOLIM4, CREG1, LRRC24, CAVIN1, SLC16A1, DRC11, ABCB9, HYKK, HNRNPR, CHRNE, HAPLN4, CYP27A1, COPS5,
LYNX1, KBTBD12, OR8I2, SFXN5, OMP, KCNS3, ENDOG, FBXO33, ABCF2, GIP, TRMU, NFIA, TMEM33, TIMM10, TRIP6, PTAR1, IK, GBF1, AWAT2, MROH1, PARVB, GSR, SC5D, RAB33A, PEX13,
ITGB1, LLGL1, ERMARD, CFAP100, IGLON5, HOXA10, EGFLAM, PRDX1, FAN1, URGCP, OCIAD1, PLS1, OPTC, ANO10, SNAPIN, CNTNAP2, LGR6, CDCA2, EMB, ARRDC5, METRN, ATP5F1C, DEPDC5, KIAA0513, CORO6,
SOX13, SUCLA2, CST3, PCDHB2, PSTK, RUSC1, GAB1, MPPE1, HSPA9, TMEM65, PDP2, UBA7, CAPN2, HCFC1R1, PLCL1, EXOG, GPR37L1, KCNIP4, CD248, CLSTN2, COL27A1, CLEC4D, H4C16, SNX9, IDH2,
AZIN2, LETM2, TUBB4A, ZPBP, CHRDL1, PCDHB15, SLC35A5, FLT3, IQSEC1, N4BP3, ADPRH, CKAP5, DRC4, GHITM, KL, PTGER1, RIPPLY2, STARD5, CMC1, CD9, FAM114A2, SLC7A10, SPOP, SYDE1, DRD5,
VEGFD, ELOVL5, FGFR2, PAQR6, ISCU, TUBB1, PODXL2, GZMH, PSEN2, CYP2R1, SLC25A42, PARP3, MAGEA10, NFATC3, SYNPO2L, PPM1N, NT5C1A, AHNAK, MEN1, MAP4K4, IGSF9B, SLC44A1, TNFSF8, RLIM, ZKSCAN2,
PHB2, CA14, EYA4, LRRC71, TRAP1, MOCS2, ZFP30, SGCZ, ADIPOR2, SCN4B, ZBTB45, PSMD7, FLYWCH2, DCTN1, TRIM6-TRIM34, FTO, EPB41L3, OR52B4, PTER, MIER3, ZCCHC17, JRKL, GPC2, DGKI, GREM1,
CCDC78, STK36, IMPDH1, PDCL, NDUFAF5, DMAC2L, CNTN6, ACTG2, ATP8B1, TIRAP, ATP1B3, PIP5KL1, HSPG2, FAM78B, MRPS28, PSMB6, TBC1D15, TPI1, MCM8, COX7B, IFNLR1, ATG3, FN1, PLP1, PDZD7,
SLC45A1, FAU, PSMA8, SLC6A13, SP8, RGS11, MRPS15, ITFG2, ATF1, TXNDC16, OR10W1, EIF2S2, PTAFR, MSANTD3, MAP4K2, MKNK1, REG3A, IGFBP2, ACADL, CNN3, DTWD2, ACVRL1, NTRK2, PHIP, UQCRHL,
YTHDC1, EXOC6B, SOX15, DCP1B, TOP1, ATP6V1G1, TMT1A, LIG4, TTLL10, PLXNB3, FYB1, AMIGO1, BSDC1, MRPS9, ZNF567, KIAA2013, ADAMTS6, CCR6, TRIM72, RALGDS, THRAP3, ABCD3, TMEM95, CYB5D1, CACNA2D2,
LRIF1, MYO10, PPP1R27, GRIN1, PIDD1, SNX29, CFAP77, PHOSPHO1, PARPBP, ZFYVE1, MIF4GD, ARRB2, ZNF449, PPP1R10, SERPINB7, TMEM192, HDX, METTL3, WRAP73, CDH18, HS6ST3, CLIC1, MID2, LARP4, SLC20A2,
EFHC2, LMTK1, TIMM23, CNDP1, ICMT, CDH5, NUP98, DAAM1, PDIA6, NSG1, MAP3K4, ZNF385B, FAM193A, CRYGS, SLC28A3, TEDDM1, RRP1B, PSMB1, CHPF2, UBXN1, EVI2A, LGI4, CNTNAP1, TREX2, SPARCL1,
POU2F3, ANGPTL2, SOS1, CXXC4, CDC42EP4, TOP3A, EPAS1, LMO4, QRSL1, CPNE3, FOXJ1, CTNS, GYG1, LPIN1, ATG4A, SRL, CPEB3, DPYSL2, RBM48, TMEM81, GLRX, PAQR7, ABCA4, RABAC1, UCKL1,
CCL1, ZRANB1, PAPPA, PMP22, ONECUT1, KCNH6, CERS2, NDUFS1, IL17RE, WDR59, CFAP300, FCRL5, NAA50, S100A1, CCDC6, NDE1, FN3K, PVALB, DCUN1D4, TMEM258, CIZ1, CTNNBIP1, ARRB1, ZFP91, GRM3,
PTGFR, LYZ, COXFA4, CDC50B, TNNI3K, TMEM126B, INPP5F, FMNL3, PRKCH, FOXRED2, MINPP1, SNPH, GRM6, MAP3K9, NDUFA6
